Organism: Dictyostelium discoideum
Source: Gene Ontology annotations
Aspect: biological process
Evidence codes: IBA biological aspect of ancestor

Genes annotated directly: involved in, IBA (7):
DDB_G0282057, atg18, DDB_G0285767, wdr45l, atg12, DDB_G0277419, atg3

Further genes annotated to more specific terms (17):
- atg1 (ULK family protein kinase)
- atg17 (autophagy-related protein 17)
- atg4-1
- atg4-2
- atg5
- atg6A
- atg6B
- atg7 (E1-like enzyme family protein)
- atg8
- atg9
- DDB_G0269162 (hypothetical protein)
- DDB_G0271538 (LISK family protein kinase)
- DDB_G0278627 (hypothetical protein)
- DDB_G0283753 (hypothetical protein)
- DDB_G0288989 (hypothetical protein)
- DDB_G0290491 (MAP1-LC3 domain-containing protein)
- phbB (hypothetical protein)

GO term: autophagy of mitochondrion
The autophagic process in which mitochondria are delivered to a type of vacuole and degraded in response to changing cellular conditions.
Identifier: GO:0000422
Parent terms: is a autophagy
Child terms with annotated genes: mitophagy (17)
